# narrow face

Organism: Mus musculus
Source: Mouse Genome Informatics, Mammalian Phenotype annotations of single-gene genotypes

a reduction in the width of the upper and lower face

Genes whose perturbation gives this phenotype (4):
- Pgap1 (post-GPI attachment to proteins 1): Pgap1<oto>/Pgap1<oto> PMID:4019727
- Nano (nanomouse): Nano/Nano<+>
- Hoxb1 (homeobox B1): Hoxb1<tm1Mrc>/Hoxb1<tm1Mrc> PMID:8898234; Hoxb1<tm2Mrc>/Hoxb1<tm2Mrc> PMID:8898234
- Hoxb2 (homeobox B2): Hoxb2<tm1Mrc>/Hoxb2<tm1Mrc> PMID:9012503

Identifier: MP:0030067
Synonyms: decreased face breadth; decreased face width; decreased horizontal dimension of the face; decreased transverse dimension of the face; narrow faces; reduced face breadth
Parent terms: is a small face
